congenital dyserythropoietic anemia
Xenopus laevis, Alliance of Genome Resources disease annotations

A congenital hemolytic anemia characterized by ineffective erythropoiesis, and resulting from a decrease in the number of red blood cells (RBCs) in the body and a less than normal quantity of hemoglobin in the blood.

Identifier: DOID:1338
Synonyms: Congenital Dyserythropoietic Anemias; congenital dyshaematopoietic anaemia
Parent terms: is a congenital hemolytic anemia
Child terms with annotated genes: congenital dyserythropoietic anemia type IIIb (3); Majeed syndrome (2); congenital dyserythropoietic anemia type I (1); congenital dyserythropoietic anemia type IIIa (2); congenital dyserythropoietic anemia type II (1)
Evidence codes: IEA electronic annotation

Associated genes (1):
- cdan1.L (codanin 1 L homeolog): implicated via orthology, IEA based on CDAN1 (Hsa)

Further genes annotated to more specific terms (8):
kif23.L kif23.S lpin2.L lpin2.S racgap1.2.L racgap1.L racgap1.S sec23b.L
